Gene set: PMC6904582-41598 2019 55109 MOESM2 ESM.xlsx-MLR Inheritance model-SYMBOL NR3C2
Species: Homo sapiens
Database: Enrichr library Rummagene transcription factors
Study: PMC6904582
Set type: gene sets mined from supplementary tables of open-access papers
Resource: https://rummagene.com/

Genes (14):
- PKNOX1 (PBX/knotted 1 homeobox 1)
- KCNU1 (potassium calcium-activated channel subfamily U member 1)
- DEAF1 (DEAF1 transcription factor)
- VIPR2 (vasoactive intestinal peptide receptor 2)
- MUC5B (mucin 5B, oligomeric mucus/gel-forming)
- STEAP3 (STEAP3 metalloreductase)
- SLC38A12 (solute carrier family 38 member 12)
- MTG2 (mitochondrial ribosome associated GTPase 2)
- ADARB2 (adenosine deaminase RNA specific B2 (inactive))
- RGS6 (regulator of G protein signaling 6)
- AHCTF1 (AT-hook containing transcription factor 1)
- DSCAM (DS cell adhesion molecule)
- SCNN1B (sodium channel epithelial 1 subunit beta)
- EPB41L4B (erythrocyte membrane protein band 4.1 like 4B)
